motor peripheral neuropathy
Caenorhabditis elegans, Alliance of Genome Resources disease annotations

A neuropathy that is characterized by inflammation or degeneration of the peripheral motor nerves.

Identifier: DOID:2477
Synonyms: hereditary motor and sensory neuropathies; hereditary motor and sensory neuropathy; HMSN; HSMN; HSMN - hereditary sensory and motor neuropathy; neuropathic muscular atrophy
Parent terms: is a neuropathy; is a Nervous System Heredodegenerative Disorders
Child terms with annotated genes: SPOAN syndrome (1); hereditary neuropathy with liability to pressure palsies (1); autosomal recessive sensory neuropathy with spastic paraplegia (1); autosomal dominant distal hereditary motor neuronopathy 7 (1); sensory ataxic neuropathy, dysarthria, and ophthalmoparesis (1); Refsum disease (4); Charcot-Marie-Tooth disease (84); hereditary spastic paraplegia (81)
Evidence codes: IEA electronic annotation

Associated genes (4):
- kcc-2 (K+/Cl-Cotransporter): implicated via orthology, IEA based on Slc12a6 (Mmu)
- slc-5A12 (Sodium-dependent multivitamin transporter): implicated via orthology, IEA based on SLC5A6 (Hsa)
- tfg-1 (Protein tfg-1): implicated via orthology, IEA based on TFG (Hsa)
- Y71A12B.10 (PB1 domain-containing protein): implicated via orthology, IEA based on TFG (Hsa)

Further genes annotated to more specific terms (166):
mtm-5, jph-1, hsp-12.2, rhgf-2, seip-1, cyp-23A1, spl-3, clp-4, lbp-8, fath-1, F36G3.3, cdc-48.1, blos-8, cyp-14A5, nep-2, ncl-1, erl-1, sod-1, wshc-5, sod-5, mtm-1, kars-1, sft-1, ndrr-2, spg-7,
fic-1, R08F11.1, spc-1, tbcb-1, unc-116, T18D3.9, egrh-2, itr-1, insc-1, ampd-1, nefr-1, cyp-14A4, lbp-7, ubh-1, rpt-3, spg-20, gpb-1, cdc-48.2, ubh-3, ret-1, dars-2, F37A4.1, phyh-1, pifk-1A, mars-1,
rab-7, php-3, ipla-1, osm-9, Y38F1A.2, hpo-13, lhgd-1, snb-2, prps-1, ifa-3, Y106G6D.5, slc-25A46, spp-11, hrdl-1, Y47C4A.1, eri-7, nob-1, ndrr-1, cct-5, spl-2, F56B3.6, K09E4.4, ntfc-1, nte-1, snpc-4,
hars-1, catp-6, ifb-2, yars-1, yop-1, lmn-1, ogdh-2, hsp-43, W03F9.4, figo-1, unc-104, cyp-14A3, nfu-1, ZK1128.7, mtm-6, gtl-2, lbp-9, hsp-25, cho-1, dhc-1, F21D5.5, nte-2, Y82E9BR.3, sax-7, alh-13,
hxk-2, spas-1, wah-1, hxk-3, ifc-1, F35A5.1, H43I07.1, clp-1, catp-5, ppgn-1, klc-2, mua-6, cox-18, clp-6, Y87G2A.19, gbf-1, ZK550.6, ifa-1, morc-1, fars-2, cyp-14A1, nipa-1, dyn-1, gars-1, catp-7,
fzo-1, W04G3.5, T23B5.4, pdxk-1, cyp-33C9, T19C3.4, T19B10.5, nars-1, spl-1, clp-3, cpt-1, ima-3, eat-6, ept-1, F16F9.1, cyp-14A2, atln-1, ubh-2, aars-2, exc-5, pcyt-2.2, nmgp-1, polg-1, snb-1, clp-7,
clc-5, pdhk-2, T26C5.3, hsp-60, hsp-17, cox-6A, mtm-9, T03F6.6, pcyt-2.1, ocr-4, hsp-12.1, rpc-2, glt-4, F39H2.3, exc-6, lad-2
